Organism: Pseudomonas aeruginosa PAO1
Source: Gene Ontology annotations
Aspect: molecular function
Evidence codes: IEA electronic annotation

Genes annotated directly (1):
- PA1496: enables, IEA

Further genes annotated to more specific terms (25):
PA1190, PA5022, atpH, trkA, atpD, PA1697, atpC, atpA, PA5121, PA5076, atpB, PA3468, mscL, PA4383, PA2604, atpE, PA4394, PA5251, PA2204, atpG, PA1408, cmpX, fliI, PA4925, atpF

GO term: monoatomic ion channel activity
Enables the facilitated diffusion of a monoatomic ion (by an energy-independent process) by passage through a transmembrane aqueous pore or channel without evidence for a carrier-mediated mechanism. May be either selective (it enables passage of a specific ion only) or non-selective (it enables passage of two or more ions of same charge but different size).
Identifier: GO:0005216
Parent terms: is a monoatomic ion transmembrane transporter activity; is a channel activity
Child terms with annotated genes: voltage-gated monoatomic ion channel activity (1); monoatomic anion channel activity (1); monoatomic cation channel activity (14); mechanosensitive monoatomic ion channel activity (9); ligand-gated monoatomic ion channel activity (2)
